# strigolactone metabolic process

Organism: Arabidopsis thaliana
Source: Gene Ontology annotations
Aspect: biological process
Evidence codes: IDA direct assay; IMP mutant phenotype

The chemical reactions and pathways involving strigolactone.

Genes annotated directly (2):
- CXE20 (carboxyesterase 20): involved in, IDA PMID:39090154
- AT5G06570 (alpha/beta-Hydrolases superfamily protein): acts upstream of or within positive effect, IMP PMID:34764442 | involved in, IDA PMID:39090154

Further genes annotated to more specific terms (7):
CCD8, AT3G03990, AT4G36470, AT1G64680, D27, LBO1, CCD7

Identifier: GO:1901600
Synonyms: strigolactone metabolism
Parent terms: is a sesquiterpenoid metabolic process; is a lactone metabolic process
Child terms with annotated genes: strigolactone biosynthetic process (7)
